Niemann-Pick disease type C, late infantile neurologic onset
Homo sapiens, Orphanet rare diseases and associated genes

Identifier: ORPHA:216978
Parent terms: is a Niemann-Pick disease type C

Associated genes (2):
- NPC1 (NPC intracellular cholesterol transporter 1): disease-causing germline mutation(s), PMID:20301473
- NPC2 (NPC intracellular cholesterol transporter 2): disease-causing germline mutation(s), PMID:20301473
